# cytosolic ribosome assembly

Organism: Bos taurus
Source: Gene Ontology annotations
Aspect: biological process
Evidence codes: IEA electronic annotation; ISS sequence or structural similarity

The aggregation, arrangement and bonding together of the large and small ribosomal subunits into a functional cytosolic ribosome. Distinct stages of this process take place first in the nucleolus, then in the nucleus and finally in the cytosol.

Genes annotated directly (5):
- EIF6 (eukaryotic translation initiation factor 6): involved in, IEA
- ZNF574 (zinc finger protein 574): involved in, ISS; IEA
- SBDS (SBDS ribosome maturation factor): involved in, IEA; ISS
- EFL1 (elongation factor like GTPase 1): involved in, IEA
- C1QBP (complement C1q binding protein): involved in, ISS; IEA

Further genes annotated to more specific terms (2):
ABT1 XRCC5

Identifier: GO:0042256
Synonyms: mature ribosome assembly
Parent terms: is a ribosome assembly
Child terms with annotated genes: cytosolic small ribosomal subunit assembly (2)
